Organism: Homo sapiens
Source: miEAA, miRWalk Diseases mature

microRNAs (1):
- hsa-miR-200b-3p

microRNA set: Cushing Syndrome
